Relations of Homo sapiens SOCS2 in curated interaction databases, through Pathway Commons

SOCS2 interacts with ACBD3 (BioGRID) [PMID 28883622]; AMBRA1 (BioGRID) [PMID 28883622, 30166453]; ARFIP2 (BioGRID) [PMID 21988832]; ATP6V1E1 (BioGRID) [PMID 28883622]; BACH1 (BioGRID) [PMID 28883622]; BMI1 (IntAct/BioGRID) [PMID 21988832]; BUB1B (BioGRID) [PMID 28883622]; CACUL1 (BioGRID) [PMID 28883622]; CALM1 (BioGRID) [PMID 28883622]; CALM2 (BioGRID) [PMID 28883622]; CALM3 (BioGRID) [PMID 28883622]; CCNC (BioGRID) [PMID 18508766]; COPS2 (BioGRID) [PMID 28883622]; COPS3 (BioGRID) [PMID 28883622]; CRK (BioGRID) [PMID 28883622]; CTBP2 (BioGRID) [PMID 30585266]; CTNNB1 (BioGRID) [PMID 28883622]; CUL4A (BioGRID) [PMID 30945288]; CUL5 (IntAct/BioGRID) [PMID 21145461, 21980433, 23098073, 23897481, 26264872, 28514442 and 6 more]; DCUN1D5 (BioGRID) [PMID 28883622]; DDX39A (BioGRID) [PMID 28883622]; DIS3 (BioGRID) [PMID 28883622]; EEF1A2 (BioGRID) [PMID 28883622]; EGFR (BioGRID) [PMID 22973453]; ELOB (IntAct/DIP/BioGRID) [PMID 16675548, 21980433, 23333304, 28883622, 30166453, 31253590 and 1 more].
SOCS2 interacts with ELOC (IntAct/DIP/BioGRID) [PMID 16643902, 16675548, 19159283, 21980433, 23333304, 28883622 and 2 more]; EPHA2 (BioGRID) [PMID 28883622]; EPOR (IntAct/BioGRID) [PMID 11781573, 15644415, 16675548, 16961462]; ERBB3 (BioGRID) [PMID 22973453]; ERBB4 (BioGRID) [PMID 22973453]; EZR (BioGRID) [PMID 28883622]; FLT3 (BioGRID) [PMID 23548639]; GHR (BioGRID) [PMID 10585430, 12135564, 16675548, 21980433, 25505247, 28967904]; GLUL (BioGRID) [PMID 28883622]; GNAS (BioGRID) [PMID 28883622]; GPI (BioGRID) [PMID 28883622]; HIKESHI (BioGRID) [PMID 33961781]; IGF1R (BIND/BioGRID/HPRD) [PMID 9727029, 29559623]; IL7R (BioGRID) [PMID 27423467]; INSR (HPRD) [PMID 10453981]; IPO7 (BioGRID) [PMID 28883622]; IRS4 (BioGRID) [PMID 28883622]; JAK1 (BioGRID) [PMID 34989544]; JAK3 (BioGRID) [PMID 34989544]; KCTD12 (BioGRID) [PMID 28883622]; KIT (IntAct/BioGRID) [PMID 24728074]; KNL1 (BioGRID) [PMID 28883622]; LAMP2 (BioGRID) [PMID 34819832]; LCK (BioGRID) [PMID 21234523]; MAP1LC3B (BioGRID) [PMID 34819832].
SOCS2 interacts with MET (IntAct/BioGRID) [PMID 24728074]; MTOR (BioGRID) [PMID 34819832]; NCAPD3 (BioGRID) [PMID 28883622]; NTRK1 (BioGRID) [PMID 29881947]; NTRK2 (BioGRID) [PMID 29881947]; NWD2 (BioGRID) [PMID 28883622]; OGA (BioGRID) [PMID 28883622]; PCK1 (BioGRID) [PMID 33961781]; PLA2G1B (IntAct/BioGRID) [PMID 21988832]; PMPCB (BioGRID) [PMID 28883622]; POLR2A (BioGRID) [PMID 28883622]; POLR2H (BioGRID) [PMID 28883622]; PPM1G (BioGRID) [PMID 28883622]; PRLR (BioGRID) [PMID 10455112]; PSMD12 (BioGRID) [PMID 28883622]; PSMD8 (BioGRID) [PMID 28883622]; PTK2 (BioGRID/HPRD) [PMID 16189514]; PTK2B (BioGRID) [PMID 20543098]; RAB1A (BioGRID) [PMID 28883622]; RIGI (BioGRID) [PMID 32513696]; RNF7 (BioGRID) [PMID 21980433, 33961781]; RPS11 (BioGRID) [PMID 28883622]; RTN4 (BioGRID) [PMID 28883622]; RYBP (BioGRID) [PMID 20543098]; SCAMP3 (BioGRID) [PMID 28883622].
SOCS2 interacts with SEC61A1 (BioGRID) [PMID 28883622]; SHROOM1 (BioGRID) [PMID 28883622]; SLC25A10 (BioGRID) [PMID 28883622]; SLC25A11 (BioGRID) [PMID 28883622]; SLC25A6 (BioGRID) [PMID 28883622]; SLC4A1AP (BioGRID) [PMID 28883622]; SLC7A11 (BioGRID) [PMID 35995846]; SOCS1 (BioGRID) [PMID 17898043, 29991678]; SOCS3 (BioGRID/HPRD) [PMID 16199887]; SQSTM1 (BioGRID) [PMID 34819832]; STAT5B (BioGRID) [PMID 28883622]; STK16 (IntAct/BioGRID) [PMID 32296183]; STK38 (BioGRID) [PMID 28216640]; SUPT4H1 (BioGRID) [PMID 28883622]; TAF15 (BioGRID) [PMID 28883622]; TIMM13 (BioGRID) [PMID 28883622]; TPD52 (BioGRID) [PMID 21988832]; TTLL12 (BioGRID) [PMID 28883622]; TYK2 (BioGRID) [PMID 28496097]; UBAC2 (BioGRID) [PMID 28883622]; UBC (BioGRID) [PMID 34819832]; VHL (IntAct) [PMID 32814053]; WDTC1 (BioGRID) [PMID 28883622]; YES1 (IntAct/BioGRID) [PMID 32296183].